GO term: voltage-gated proton channel activity
Species: Danio rerio
Database: Gene Ontology annotations
Description: Enables the transmembrane transfer of a proton by a voltage-gated channel. A voltage-gated channel is a channel whose open state is dependent on the voltage across the membrane in which it is embedded.
Identifier: GO:0030171
Synonyms: voltage gated proton channel activity; voltage-dependent proton channel activity
Parent terms: is a proton channel activity; is a voltage-gated monoatomic cation channel activity
Aspect: molecular function
Evidence codes: IBA biological aspect of ancestor; IDA direct assay; IEA electronic annotation; ISS sequence or structural similarity

Genes annotated directly (2):
- hcnl1 (hyperpolarization activated cyclic nucleotide-gated potassium channel-like 1): enables, IDA (occurs in sperm head) PMID:32467169
- hvcn1 (hydrogen voltage gated channel 1): enables, IDA PMID:28774948; IEA; ISS; IBA
